GO term: regulation of iron ion transport
Species: Homo sapiens
Database: Gene Ontology annotations
Description: Any process that modulates the frequency, rate or extent of the directed movement of iron ions (Fe) into, out of or within a cell, or between cells, by means of some agent such as a transporter or pore.
Identifier: GO:0034756
Synonyms: regulation of Fe transport; regulation of iron transport
Parent terms: is a regulation of metal ion transport
Regulates: regulates iron ion transport
Child terms with annotated genes: negative regulation of iron ion transport (3); positive regulation of iron ion transport (4); regulation of iron ion transmembrane transport (6)
Aspect: biological process
Evidence codes: IBA biological aspect of ancestor; IGI genetic interaction

Genes annotated directly (2):
- B2M (beta-2-microglobulin): involved in, IGI with TFRC, TF, HFE, TFR2 (has start location extracellular region; has end location endosome; regulates transport of iron(3+)) PMID:18353247
- HFE (homeostatic iron regulator): involved in, IGI with TFRC, TF, B2M, TFR2 (has start location extracellular region; has end location endosome; regulates transport of iron(3+)) PMID:18353247; IGI with TF, B2M, UniProtKB:Q07891, TFR2 PMID:18353247; IBA

Further genes annotated to more specific terms (6):
- HAMP (hepcidin antimicrobial peptide)
- HEPH (hephaestin)
- IFNG (interferon gamma)
- ISCU (iron-sulfur cluster assembly enzyme)
- LCN2 (lipocalin 2)
- MIR210 (microRNA 210)
